Relations of Homo sapiens SNORD116-4 in curated interaction databases, through Pathway Commons

SNORD116-4 interacts with HNRNPL (BioGRID) [PMID 28611215].